autosomal recessive nonsyndromic deafness 12
Homo sapiens, Alliance of Genome Resources disease annotations

An autosomal recessive nonsyndromic deafness that is characterized by prelingual onset with severe to profound, stable hearing loss and has material basis in mutation in the CDH23 gene on chromosome 10q22.

Identifier: DOID:0110467
Synonyms: autosomal recessive deafness 12; AUTOSOMAL RECESSIVE NONSYNDROMIC HEARING LOSS 12; DFNB12
Parent terms: is a autosomal recessive nonsyndromic deafness
Evidence codes: IAGP association of genotype and phenotype; IEA electronic annotation

Associated genes (1):
- CDH23 (cadherin related 23): implicated, IAGP | implicated via orthology, IEA based on Cdh23 (Mmu)
